# positive regulation of AMPA receptor activity

Organism: Mus musculus
Source: Gene Ontology annotations
Aspect: biological process
Evidence codes: IMP mutant phenotype; ISO sequence orthology

Any process that activates or increases the frequency, rate or extent of AMPA selective glutamate receptor activity.

Genes annotated directly (2):
- Nlgn3 (neuroligin 3): involved in, IMP PMID:21642956
- Reln (reelin): involved in, IMP PMID:17229826

Genes annotated directly: involved in, ISO (5):
Cacng4, Cacng3, Cacng2, Cacng8, Arc

Identifier: GO:2000969
Parent terms: is a positive regulation of ion transmembrane transporter activity; is a regulation of AMPA receptor activity
